microRNA set: GO0016757 transferase activity transferring glycosyl groups
Species: Homo sapiens
Database: miEAA, miRWalk GO mature

microRNAs (13):
- hsa-miR-122-5p
- hsa-miR-16-5p
- hsa-miR-18a-5p
- hsa-miR-26b-5p
- hsa-miR-320a-3p
- hsa-miR-335-5p
- hsa-miR-34a-5p
- hsa-miR-361-5p
- hsa-miR-375-3p
- hsa-miR-4326
- hsa-miR-7-5p
- hsa-miR-877-5p
- hsa-miR-98-5p
